Organism: Drosophila melanogaster
Source: Gene Ontology annotations
Aspect: biological process
Evidence codes: IMP mutant phenotype

Genes annotated directly (1):
- sli (slit): involved in, IMP PMID:2176636

GO term: induction of negative chemotaxis
Any process that initiates the directed movement of a motile cell or organism towards a lower concentration in a concentration gradient of a specific chemical.
Identifier: GO:0050929
Parent terms: is a positive regulation of negative chemotaxis
